Organism: Arabidopsis thaliana
Source: Gene Ontology annotations
Aspect: biological process
Evidence codes: IEA electronic annotation; IGI genetic interaction

Genes annotated directly (3):
- BOP1 (Ankyrin repeat family protein / BTB/POZ domain-containing protein): involved in, IGI with BOP2 PMID:15800002; IEA
- BOP2 (Ankyrin repeat family protein / BTB/POZ domain-containing protein): involved in, IGI with BOP1 PMID:15800002; IEA
- HB51 (homeobox 51): acts upstream of or within, IGI with LFY PMID:16554366

GO term: bract formation
The process that gives rise to a bract. This process pertains to the initial formation of a structure from unspecified parts. A bract is a leaf, usually different in form from the foliage leaves, subtending a flower or inflorescence.
Identifier: GO:0010434
Parent terms: is a plant organ formation; part of bract morphogenesis
